Set: hsa-miR-4259
Species: Homo sapiens
Database: Harmonizome dataset TargetScan Predicted Conserved microRNA Targets
Link: http://www.targetscan.org/cgi-bin/targetscan/vert_70/targetscan.cgi?mirg=hsa-miR-4259
Set type: microRNA
Association: target gene-microRNA associations predicted using conserved miRNA seed sequences
Measurement: association by computational motif search

Genes (92):
REPS2, MYB, QRSL1, VCF1, RACGAP1, CASKIN2, SCN2B, SLC25A53, OLFML1, NDRG3, ATAD1, KPRP, TRPM7, SLC31A1, CENPV, NETO1, IPO9, ZBED10P, PPP1CB, ME2, NPAS3, CD79A, GRID1, MARCHF4, SRRM2,
RNF7, TOX4, PLEKHA8, STXBP5L, ADARB2, HUWE1, CIC, PRPF40A, UBTF, CPEB2, SFTA3, FLI1, GATAD2B, RIMS2, TSHZ2, SF1, FNTA, APLP1, NKTR, SIK2, FKBP5, SGTB, HOXC5, BRSK1, CHAD,
ZNF449, PPARGC1B, NIPBL, PCDH7, RRBP1, CACNG7, DCUN1D4, BRAP, CLVS1, ANKS4B, MCL1, UCK2, LDHA, SYP, KPNA6, ABHD4, SCRT2, GFAP, KMT2D, IGSF9B, SEC62, DCAF10, PDE7B, DCAF15, SLC2A4,
ZDHHC21, STX17, ARHGAP5, TBC1D4, PSKH1, RDH10, TNRC6C, MAML3, ZKSCAN2, ADAT2, ZBTB38, DCAF17, RORA, BTRC, PTGR3, INO80D, MDGA1
